Organism: Homo sapiens
Source: Human Phenotype Ontology gene annotations

Genes with this phenotype in their diseases (11):
- GLB1 (galactosidase beta 1): GM1 gangliosidosis type 3 (OMIM:230650)
- HLA-DRB1 (major histocompatibility complex, class II, DR beta 1): Autoimmune pulmonary alveolar proteinosis (ORPHA:747, frequent)
- CSF2RA (colony stimulating factor 2 receptor subunit alpha): Hereditary pulmonary alveolar proteinosis (ORPHA:264675, occasional)
- NSDHL (NAD(P) dependent 3-beta-hydroxysteroid dehydrogenase NSDHL): CHILD syndrome (ORPHA:139, occasional)
- NPC2 (NPC intracellular cholesterol transporter 2): Niemann-Pick disease, type C2 (OMIM:607625)
- LCAT (lecithin-cholesterol acyltransferase): Norum disease (OMIM:245900)
- CSF2RB (colony stimulating factor 2 receptor subunit beta): Hereditary pulmonary alveolar proteinosis (ORPHA:264675, occasional)
- RBSN (rabenosyn, RAB effector): Kariminejad neurodevelopmental syndrome (OMIM:620937, 1/1)
- NPC1 (NPC intracellular cholesterol transporter 1): Niemann-Pick disease, type C1 (OMIM:257220)
- APOE (apolipoprotein E): sea-blue histiocyte syndrome (OMIM:269600, 2/2)
- PIK3CG (phosphatidylinositol-4,5-bisphosphate 3-kinase catalytic subunit gamma): immunodeficiency 97 with autoinflammation (OMIM:619802, 1/1)

Further genes annotated to more specific terms (5):
- SMPD1 (sphingomyelin phosphodiesterase 1)
- NEU1 (neuraminidase 1)
- LIPA (lipase A, lysosomal acid type)
- ASAH1 (N-acylsphingosine amidohydrolase 1)
- LAMB2 (laminin subunit beta 2)

Phenotype: Foam cells
The presence of foam cells, a type of macrophage that localizes to fatty deposits on blood vessel walls, where they ingest low-density lipoproteins and become laden with lipids, giving them a foamy appearance.
Identifier: HP:0003651
Synonyms: Foamy histiocytes; Foamy macrophages; Lipid-laden histiocytes; Presence of foam cells
Parent terms: is a Atherosclerosis
Child terms with annotated genes: Foam cells with lamellar inclusion bodies (1); CNS foam cells (3); Bone-marrow foam cells (5); Renal interstitial foam cells (1); Hepatic foam cells (1)
